Organism: Caenorhabditis elegans
Source: GTRD 18.06
Method: at least one ChIP-seq meta-cluster of the factor in the promoter, -1000 to +100 bp from the transcription start site

Bound genes (43):
K11H12.8, ZK265.10, cyc-2.1, hsp-60, rpl-35, rpr-1, F56G4.6, nhl-2, Y22D7AL.10, C04A11.t1, F54D5.22, Y39B6A.43, ZK994.t2, F44E5.4, tag-340, F44E5.5, wbp-4, sre-23, Y43F8C.22, sec-61.G, nspc-17, serp-1.1, dnj-13, ZK994.7, rpl-18A,
C51F7.4, rpl-3, K01G5.10, F54D5.9, K11H12.12, mrps-28, F32D8.13, W03C9.9, rpl-15, F54D5.18, cox-5A, Y23H5B.10, Y23H5B.7, C51F7.3, K11H12.13, F26F4.14, Y17G9B.5, tasp-1

Factor: chd-7 (Chromodomain and Helicase Domain protein)
